PMC5550896 F1
Homo sapiens, Enrichr library PFOCR Pathways 2023

Study: PMC5550896
Set type: genes read from a pathway figure of a published paper
Resource: https://pfocr.wikipathways.org/

Genes (15):
- ACVR1B (activin A receptor type 1B)
- ACVR1C (activin A receptor type 1C)
- ACVR2A (activin A receptor type 2A)
- ACVR2B (activin A receptor type 2B)
- BMPR1A (bone morphogenetic protein receptor type 1A)
- BMPR1B (bone morphogenetic protein receptor type 1B)
- BMPR2 (bone morphogenetic protein receptor type 2)
- SMAD1 (SMAD family member 1)
- SMAD2 (SMAD family member 2)
- SMAD3 (SMAD family member 3)
- SMAD5 (SMAD family member 5)
- SMAD6 (SMAD family member 6)
- SMAD7 (SMAD family member 7)
- TGFBR1 (transforming growth factor beta receptor 1)
- TGFBR2 (transforming growth factor beta receptor 2)
